Organism: Homo sapiens
Source: DSigDB
Evidence: approved drug, ChEMBL activity

Targets (5):
- CYP1A2 (cytochrome P450 family 1 subfamily A member 2)
- CYP2C19 (cytochrome P450 family 2 subfamily C member 19)
- CYP2C9 (cytochrome P450 family 2 subfamily C member 9)
- CYP2D6 (cytochrome P450 family 2 subfamily D member 6 (gene/pseudogene))
- CYP3A4 (cytochrome P450 family 3 subfamily A member 4)

Compound: ceftriaxone
